Disease: Experimental Liver Cirrhosis (part 1 of 2)
Species: Mus musculus
Database: Rat Genome Database disease ontology annotations
Description: Experimentally induced chronic injuries to the parenchymal cells in the liver to achieve a model for LIVER CIRRHOSIS.
Identifier: DOID:9001573
Synonyms: Experimental Hepatic Cirrhosis; Experimental Hepatic Fibrosis; Experimental Liver Cirrhoses
Parent terms: is a liver cirrhosis
Evidence codes: EXP inferred from experiment; IDA direct assay; IEP expression pattern; IGI genetic interaction; IMP mutant phenotype; ISO sequence orthology

Genes annotated directly (926):
- 1700025G04Rik: ISO from CTD PMID:25380136
- 2510009E07Rik: ISO from CTD PMID:25380136
- 2610528J11Rik: ISO from CTD PMID:25380136
- A2m: ISO from CTD PMID:25380136
- Aadac: ISO from CTD PMID:25380136
- Aadat: ISO from CTD PMID:25380136
- Abat: ISO from CTD PMID:25380136
- Abca8a: EXP from CTD PMID:25380136
- Abcb1a: EXP from CTD PMID:16182555; ISO from CTD PMID:17072980
- Abcc2: ISO from CTD PMID:25380136
- Abcc5: ISO from CTD PMID:25380136
- Abcg1: ISO from CTD PMID:25380136
- Abcg5: ISO from CTD PMID:25380136
- Abcg8: ISO from CTD PMID:25380136
- Ablim3: ISO from CTD PMID:25380136
- Acat1: ISO from CTD PMID:25380136
- Acbd4: ISO from CTD PMID:25380136
- Ace: ISO PMID:23663763; ISO PMID:8445218 | severity, ISO PMID:19424597; ISO PMID:24035938
- Ace2: ISO PMID:16166274; ISO PMID:19793108
- Ache: ISO from CTD PMID:16496349
- Ackr3: ISO from CTD PMID:25380136
- Acot9: ISO from CTD PMID:25380136
- Acox2: ISO from CTD PMID:25380136
- Acp5: ISO from CTD PMID:25380136
- Acsl1 (acyl-CoA synthetase long-chain family member 1): ISO from CTD PMID:25380136
- Acta2: ISO from CTD PMID:26435214; ISO PMID:29323718
- Actn1: ISO from CTD PMID:25380136
- Acvr2a: ISO PMID:12706302
- Ada: ISO from CTD PMID:25380136
- Adam17: ISO from CTD PMID:25380136
- Add3 (adducin 3): ISO from CTD PMID:25380136
- Adgre1: ISO from CTD PMID:25380136
- Adh1: EXP from CTD PMID:25380136
- Adh4: ISO from CTD PMID:17072980
- Adhfe1: ISO from CTD PMID:25380136
- Adipoq (adiponectin, C1Q and collagen domain containing): ISO from CTD PMID:14724832
- Adipor2: severity, IMP PMID:29237572
- Adm: ISO from CTD PMID:15370692; ISO PMID:16713642
- Adora2a: ISO from CTD PMID:16783407
- Adora3: ISO from CTD PMID:25380136
- Adra1b: ISO from CTD PMID:25380136
- Adrb1: ISO PMID:19785950
- Adrb2: ISO PMID:19785950
- Adrb3: ISO PMID:19785950
- Aen (apoptosis enhancing nuclease): ISO from CTD PMID:25380136
- Afm: ISO from CTD PMID:25380136
- Afp (alpha fetoprotein): ISO from CTD PMID:17072980 | treatment, ISO PMID:30346985
- Ager: treatment, ISO PMID:26522143
- Agfg1: ISO from CTD PMID:25380136
- Agl: ISO from CTD PMID:25380136
- Agt: ISO from CTD PMID:12667390
- Agtr1a: EXP from CTD PMID:12890498 | treatment, IMP PMID:24619965
- Ahnak: ISO from CTD PMID:25380136
- Aida: ISO from CTD PMID:25380136
- Aif1: ISO from CTD PMID:25380136
- Akr1b1: ISO from CTD PMID:25380136
- Akr1c18: ISO from CTD PMID:25380136
- Akr1c19: EXP from CTD PMID:25380136
- Akr1c20: ISO from CTD PMID:25380136
- Akt1: IEP PMID:31671832
- Aktip: ISO from CTD PMID:25380136
- Alb: ISO from CTD PMID:16642209 | treatment, ISO PMID:30346985
- Aldh1a1: ISO from CTD PMID:17072980
- Aldh1a7 (aldehyde dehydrogenase family 1, subfamily A7): EXP from CTD PMID:25380136
- Aldh1b1: ISO from CTD PMID:15650968
- Aldh1l1: ISO from CTD PMID:15650968
- Aldh1l2: ISO from CTD PMID:25380136
- Aldh2: ISO from CTD PMID:15650968
- Amacr: ISO from CTD PMID:17072980
- Angpt1: disease progression, ISO PMID:17935226
- Angpt2: ISO PMID:18978178
- Angptl3: ISO from CTD PMID:25380136
- Ano6: ISO from CTD PMID:25380136
- Anp32a (acidic nuclear phosphoprotein 32 family member A): treatment, ISO PMID:19054144
- Anxa1: ISO from CTD PMID:25380136; ISO PMID:8755646
- Anxa2: ISO from CTD PMID:25380136
- Anxa3: ISO from CTD PMID:25380136
- Anxa4: ISO from CTD PMID:25380136
- Anxa5: ISO from CTD PMID:25380136
- Ap1s2: ISO from CTD PMID:25380136
- Ap3s1: ISO from CTD PMID:25380136
- Apaf1: ISO from CTD PMID:25380136
- Apbb1ip: ISO from CTD PMID:25380136
- Apmap: ISO from CTD PMID:25380136
- Apoa1: ISO PMID:2123716
- Apoa4: ISO from CTD PMID:25380136
- Apobec1: ISO from CTD PMID:25380136
- Apol9a: EXP from CTD PMID:25380136
- Apon (apolipoprotein N): EXP from CTD PMID:25380136
- App: ISO from CTD PMID:25380136
- Appl1: ISO from CTD PMID:25380136
- Aqp7: ISO from CTD PMID:17072980
- Arg1: ISO PMID:11931836
- Arg2: ISO PMID:11931836
- Arhgap30: ISO from CTD PMID:25380136
- Arhgap9: ISO from CTD PMID:25380136
- Arhgdib: ISO from CTD PMID:25380136
- Arl11: ISO from CTD PMID:25380136
- Arl8a: ISO from CTD PMID:25380136
- Armcx1: ISO from CTD PMID:25380136
- Arpc1b: ISO from CTD PMID:25380136
- Arrb2: ISO PMID:17256744; ISO from CTD PMID:25380136
- Asah1: ISO from CTD PMID:25380136
- Asns: ISO from CTD PMID:25380136
- Aspn: ISO from CTD PMID:25380136
- Ass1 (argininosuccinate synthetase 1): ISO PMID:19914391
- Atf3: ISO from CTD PMID:25380136
- Atp10d: ISO from CTD PMID:25380136
- Atp6v1d (ATPase, H+ transporting, lysosomal V1 subunit D): ISO from CTD PMID:25380136
- Atrn: ISO from CTD PMID:25380136
- Axl: ISO from CTD PMID:25380136
- B2m (beta-2 microglobulin): ISO PMID:18777138
- B4galt5 (UDP-Gal:betaGlcNAc beta 1,4-galactosyltransferase, polypeptide 5): ISO from CTD PMID:25380136
- B9d1: ISO from CTD PMID:25380136
- Bak1: ISO PMID:11232245
- Bbox1: ISO from CTD PMID:25380136
- Bcl2: ISO PMID:17938867 | treatment, ISO PMID:24218972
- Bcl2a1d: EXP from CTD PMID:25380136
- Bcr: ISO from CTD PMID:25380136
- Bdh1: ISO from CTD PMID:17072980
- Bgn: ISO from CTD PMID:25380136
- Bicd2: ISO from CTD PMID:25380136
- Birc3: ISO from CTD PMID:25380136
- Birc5: ISO PMID:17938867
- Bkgd: ISO from CTD PMID:25380136
- Bloc1s2: ISO from CTD PMID:25380136
- Blvra (biliverdin reductase A): ISO from CTD PMID:25380136
- Bmf: ISO from CTD PMID:25380136
- Bmp4: ISO PMID:16447265
- Bmp7: ISO from CTD PMID:17127702
- C1qa: ISO from CTD PMID:25380136
- C1qb: ISO from CTD PMID:25380136
- C1qc: ISO from CTD PMID:25380136
- C5ar1 (complement component 5a receptor 1): ISO from CTD PMID:25380136 | treatment, IMP PMID:15995705
- C7: ISO from CTD PMID:25380136
- C8g (complement component 8, gamma polypeptide): ISO from CTD PMID:25380136
- Ca3: ISO from CTD PMID:17072980
- Camk2d: ISO from CTD PMID:25380136
- Capg (capping actin protein, gelsolin like): ISO from CTD PMID:25380136
- Casp1: ISO from CTD PMID:25380136
- Casp12: ISO PMID:16092975; ISO from CTD PMID:25380136
- Casp4: ISO from CTD PMID:25380136
- Casp7: ISO from CTD PMID:25380136
- Cav1: ISO from CTD PMID:25380136
- Ccdc126: ISO from CTD PMID:25380136
- Ccl2: ISO from CTD PMID:15492853; ISO PMID:19144177 | treatment, ISO PMID:15492853; ISO PMID:28437891
- Ccl5 (C-C motif chemokine ligand 5): IEP PMID:20978355; ISO from CTD PMID:25380136 | disease progression, IGI PMID:25617348 | severity, IMP PMID:20978355 | treatment, IMP PMID:22574195
- Ccl6: EXP from CTD PMID:25380136
- Ccl7: ISO PMID:17719030
- Ccn2: ISO PMID:19856102; ISO from CTD PMID:25380136
- Ccn4: ISO PMID:24600972
- Ccna2: ISO from CTD PMID:25380136
- Ccnb2: ISO from CTD PMID:25380136
- Ccng1: ISO from CTD PMID:25380136
- Ccr5: IEP PMID:19603542 | treatment, IMP PMID:19603542
- Cd163: ISO from CTD PMID:25380136
- Cd200r1: ISO from CTD PMID:25380136
- Cd200r2: EXP from CTD PMID:25380136
- Cd24a: ISO from CTD PMID:25380136
- Cd276: ISO from CTD PMID:25380136
- Cd36: ISO from CTD PMID:25380136
- Cd38 (CD38 antigen): ISO PMID:16343077; ISO from CTD PMID:25380136
- Cd48: ISO from CTD PMID:25380136
- Cd53: ISO from CTD PMID:25380136
- Cd5l: ISO from CTD PMID:25380136
- Cd63: ISO from CTD PMID:25380136
- Cd68: ISO from CTD PMID:25380136
- Cd7: ISO from CTD PMID:25380136
- Cd74: ISO from CTD PMID:25380136
- Cd83: ISO from CTD PMID:25380136
- Cd86: ISO from CTD PMID:25380136
- Cdc42se1 (CDC42 small effector 1): ISO from CTD PMID:25380136
- Cdh1: ISO PMID:29323718
- Cdh5: ISO from CTD PMID:25380136
- Cdk1: ISO from CTD PMID:25380136
- Cdk2: ISO PMID:16534847
- Cdk4: ISO PMID:16534847
- Cdkn1a: ISO from CTD PMID:25380136
- Cdkn3: ISO from CTD PMID:25380136
- Cdo1: ISO from CTD PMID:17072980
- Cebpd: ISO from CTD PMID:25380136
- Cela1: ISO from CTD PMID:17072980
- Celf2: ISO from CTD PMID:25380136
- Cemip2: ISO from CTD PMID:25380136
- Cerk: ISO from CTD PMID:25380136
- Ces2h: ISO from CTD PMID:17072980
- Ces3b: ISO from CTD PMID:17072980
- Cfd: ISO from CTD PMID:25380136
- Cfp: ISO from CTD PMID:25380136
- Chsy1: ISO from CTD PMID:25380136
- Cidea: ISO from CTD PMID:25380136
- Cklf: ISO from CTD PMID:25380136
- Clec4a1: EXP from CTD PMID:25380136
- Clec4a3: EXP from CTD PMID:25380136; ISO from CTD PMID:25380136
- Clec4f (C-type lectin domain family 4, member f): ISO from CTD PMID:25380136
- Clic1: ISO from CTD PMID:25380136
- Clp1: ISO from CTD PMID:25380136
- Cmtm3: ISO from CTD PMID:25380136
- Cndp1: ISO from CTD PMID:25380136
- Cnp: ISO from CTD PMID:25380136
- Cnpy4: ISO from CTD PMID:25380136
- Cnr1: ISO from CTD PMID:17043671
- Col12a1: ISO from CTD PMID:25380136
- Col1a1: ISO PMID:16009107; ISO PMID:20818932; ISO PMID:23958495; 1 more | treatment, ISO PMID:22706148; ISO PMID:30346985
- Col1a2: ISO from CTD PMID:25380136; ISO PMID:7512265
- Col3a1: ISO from CTD PMID:11788567
- Col4a1: ISO from CTD PMID:25380136
- Col4a2: ISO from CTD PMID:25380136
- Col5a1: ISO from CTD PMID:25380136
- Col5a2: ISO from CTD PMID:25380136
- Col6a1: ISO from CTD PMID:25380136
- Col6a2: ISO from CTD PMID:25380136; ISO PMID:7791542
- Colec12: ISO from CTD PMID:25380136
- Coq10a: ISO from CTD PMID:25380136
- Cotl1: ISO from CTD PMID:25380136
- Cpq: ISO from CTD PMID:25380136
- Cps1: ISO from CTD PMID:15650968; ISO PMID:17539997
- Creb1: ISO PMID:27279449
- Crot (carnitine O-octanoyltransferase): ISO from CTD PMID:25380136
- Crp: ISO PMID:21806828
- Crtap: ISO from CTD PMID:25380136
- Cry1: ISO from CTD PMID:25380136
- Cryab: ISO from CTD PMID:25380136
- Csad: ISO from CTD PMID:17072980
- Csf1r: ISO from CTD PMID:25380136
- Csf3: ISO from CTD PMID:15661404
- Csgalnact1: ISO from CTD PMID:25380136
- Ctla2a: EXP from CTD PMID:25380136
- Ctse: ISO from CTD PMID:25380136
- Ctss: ISO from CTD PMID:25380136
- Ctsz: ISO from CTD PMID:25380136
- Cttnbp2nl: ISO from CTD PMID:25380136
- Cxadr: ISO from CTD PMID:25380136
- Cxcl1: ISO from CTD PMID:25380136
- Cxcl10: ISO from CTD PMID:25380136
- Cxcl12: ISO from CTD PMID:25380136
- Cxcl13: ISO from CTD PMID:25380136
- Cxcl16: ISO from CTD PMID:25380136
- Cxcl3: ISO from CTD PMID:25380136
- Cxcl9: ISO from CTD PMID:25380136
- Cyba: ISO from CTD PMID:25380136
- Cybb: ISO from CTD PMID:25380136
- Cygb: ISO from CTD PMID:16581302
- Cyp17a1: ISO from CTD PMID:17072980
- Cyp1a2: ISO from CTD PMID:17072980
- Cyp26a1: ISO from CTD PMID:25380136
- Cyp2c52-ps: ISO from CTD PMID:25380136
- Cyp2d22: ISO from CTD PMID:25380136
- Cyp3a11 (cytochrome P450, family 3, subfamily a, polypeptide 11): EXP from CTD PMID:17072980
- Cyp3a13: EXP from CTD PMID:17072980; ISO from CTD PMID:25380136
- Cyp7a1: treatment, ISO PMID:15521018
- Cyria: ISO from CTD PMID:25380136
- Cyrib: ISO from CTD PMID:25380136
- Cystm1: ISO from CTD PMID:25380136
- Dag1: ISO PMID:12177244
- Dao: ISO from CTD PMID:25380136
- Dbh: ISO PMID:18457899
- Dbndd2: ISO from CTD PMID:25380136
- Dcxr: ISO from CTD PMID:25380136
- Ddc: ISO PMID:18457899; ISO from CTD PMID:25380136
- Depdc7: ISO from CTD PMID:25380136
- Dhrs3: ISO from CTD PMID:25380136
- Dhrs7: ISO from CTD PMID:25380136
- Dhtkd1: ISO from CTD PMID:25380136
- Dio1: ISO from CTD PMID:17072980
- Dipk2a: ISO from CTD PMID:25380136
- Dock10: ISO from CTD PMID:25380136
- Dock7: ISO from CTD PMID:25380136
- Dpp7: ISO from CTD PMID:25380136
- Dpys: ISO from CTD PMID:25380136
- Dram1: ISO from CTD PMID:25380136
- Dus1l: ISO from CTD PMID:25380136
- Dusp16 (dual specificity phosphatase 16): ISO from CTD PMID:25380136
- Dusp6: ISO from CTD PMID:25380136
- Dysf: ISO from CTD PMID:25380136
- Ece1 (endothelin converting enzyme 1): ISO PMID:16170464
- Ect2: ISO from CTD PMID:25380136
- Edn1 (endothelin 1): ISO from CTD PMID:12609069
- Eeig2: ISO from CTD PMID:25380136
- Egf: ISO from CTD PMID:25380136
- Eif4e3: ISO from CTD PMID:25380136
- Elovl5 (ELOVL fatty acid elongase 5): ISO from CTD PMID:25380136
- Emb (embigin): ISO from CTD PMID:25380136
- Emp1: ISO from CTD PMID:25380136
- Enc1: ISO from CTD PMID:25380136
- Enpep: ISO from CTD PMID:25380136
- Enpp2: ISO from CTD PMID:17072980; ISO PMID:17850827 | treatment, ISO PMID:20957682
- Entpd2: ISO PMID:15651265
- Epb41l2: ISO from CTD PMID:25380136
- Epcam: ISO from CTD PMID:25380136
- Erap1: ISO from CTD PMID:25380136
- Ern1 (endoplasmic reticulum to nucleus signalling 1): ISO from CTD PMID:30538632
- Es2: EXP from CTD PMID:17072980
- Extl1: ISO from CTD PMID:25380136
- Ezr: ISO from CTD PMID:25380136
- F2r: ISO from CTD PMID:25380136
- F5: treatment, ISO PMID:17431769
- Fabp2: ISO from CTD PMID:25380136
- Fabp7: ISO from CTD PMID:17072980
- Fahd1: ISO from CTD PMID:25380136
- Fam167b: ISO from CTD PMID:25380136
- Fam43a: ISO from CTD PMID:25380136
- Fam89a: ISO from CTD PMID:25380136
- Fas: ISO PMID:17105443; ISO from CTD PMID:30737368
- Fat1: ISO from CTD PMID:25380136
- Fbn1: ISO from CTD PMID:25380136
- Fbxo9: ISO from CTD PMID:25380136
- Fcer1g: ISO from CTD PMID:25380136
- Fcgr1: ISO from CTD PMID:25380136
- Fcgr4: ISO from CTD PMID:25380136
- Fcnb: ISO from CTD PMID:25380136
- Fgf2: ISO from CTD PMID:16116963
- Fgfr1: treatment, ISO PMID:21543745
- Fgg: ISO PMID:17054587
- Fgl2: ISO from CTD PMID:25380136
- Fgr: ISO from CTD PMID:25380136
- Fhl1: ISO from CTD PMID:25380136
- Fhl2: ISO from CTD PMID:25380136
- Fkbp1a: ISO from CTD PMID:25380136
- Fli1: ISO from CTD PMID:25380136
- Flna: ISO from CTD PMID:25380136
- Fmnl1: ISO from CTD PMID:25380136
- Fmnl2: ISO from CTD PMID:25380136
- Fmo1: ISO from CTD PMID:17072980
- Fn1: treatment, ISO PMID:15980055; ISO PMID:19914391
- Folr2: ISO from CTD PMID:25380136
- Fos: ISO from CTD PMID:25380136
- Foxa2 (forkhead box A2): ISO from CTD PMID:25380136
- Foxo1: ISO PMID:29323718
- Fry: ISO from CTD PMID:25380136
- Fstl1: ISO from CTD PMID:25380136
- Ftcd: ISO from CTD PMID:25380136
- Fxyd2 (FXYD domain-containing ion transport regulator 2): ISO from CTD PMID:25380136
- Fxyd5: ISO from CTD PMID:25380136
- Fxyd6: ISO from CTD PMID:25380136
- Fyn (Fyn proto-oncogene, Src family tyrosine kinase): ISO from CTD PMID:25380136
- Fzd8: ISO from CTD PMID:25380136
- G0s2: ISO from CTD PMID:25380136
- G6pc1: ISO from CTD PMID:25380136
- Gab1: IDA PMID:25617348
- Galc: ISO from CTD PMID:25380136
- Gask1b: ISO from CTD PMID:25380136
- Gbp2: ISO from CTD PMID:25380136
- Gbp3: ISO from CTD PMID:25380136
- Gc: ISO from CTD PMID:25380136
- Gcat: ISO from CTD PMID:25380136
- Gchfr: ISO from CTD PMID:25380136
- Gck: ISO from CTD PMID:17072980
- Gcnt1 (glucosaminyl (N-acetyl) transferase 1, core 2): ISO from CTD PMID:25380136
- Get1: ISO from CTD PMID:25380136
- Gfap: ISO PMID:29323718
- Gfra1: ISO from CTD PMID:25380136
- Ggh: ISO from CTD PMID:25380136
- Ggta1: ISO from CTD PMID:25380136
- Gh: ISO from CTD PMID:15334695
- Ghr: ISO PMID:12679928; ISO from CTD PMID:17072980
- Gja1 (gap junction protein, alpha 1): ISO from CTD PMID:25380136
- Gja4: ISO from CTD PMID:25380136
- Gk: ISO from CTD PMID:25380136
- Glipr1: ISO from CTD PMID:25380136
- Gls: ISO from CTD PMID:25380136
- Gls2: ISO from CTD PMID:25380136
- Glt8d1: ISO from CTD PMID:25380136
- Gm13377: ISO from CTD PMID:25380136
- Gmfg: ISO from CTD PMID:25380136
- Gna14: ISO from CTD PMID:25380136
- Gnai2: ISO from CTD PMID:25380136
- Gngt2: ISO from CTD PMID:25380136
- Gnpda1: ISO from CTD PMID:25380136
- Got1: ISO from CTD PMID:17072980
- Gpam: ISO from CTD PMID:25380136
- Gpnmb: ISO from CTD PMID:25380136
- Gpr68 (G protein-coupled receptor 68): ISO from CTD PMID:25380136
- Gpt: ISO from CTD PMID:17072980 | treatment, ISO PMID:22706148
- Gpx8: ISO from CTD PMID:25380136
- Grk2: ISO PMID:17256744
- Grn: ISO from CTD PMID:25380136
- Gsn: ISO PMID:14574581; ISO from CTD PMID:25380136
- Gsta2: ISO from CTD PMID:17072980
- Gsta3: ISO from CTD PMID:25380136
- Gsta4: treatment, ISO PMID:23075396
- Gstm1 (glutathione S-transferase, mu 1): ISO from CTD PMID:15650968
- Gstp3: EXP from CTD PMID:25380136
- Gulo: EXP from CTD PMID:17072980
- Gulp1: ISO from CTD PMID:25380136
- Gzma (granzyme A): ISO from CTD PMID:25380136
- H2-Aa: ISO from CTD PMID:25380136
- H2-DMa: ISO from CTD PMID:25380136
- H2-DMb1: ISO from CTD PMID:25380136
- H2-Ea: ISO from CTD PMID:25380136
- H2-Eb1: ISO from CTD PMID:25380136
- H2-M3: ISO from CTD PMID:25380136
- H2-T25: ISO from CTD PMID:25380136
- Hagh (hydroxyacyl glutathione hydrolase): ISO from CTD PMID:25380136
- Hal: ISO from CTD PMID:25380136
- Hao1: ISO from CTD PMID:25380136
- Hao2: ISO from CTD PMID:17072980
- Hck: ISO from CTD PMID:25380136
- Hells: ISO from CTD PMID:25380136
- Hexim1: ISO from CTD PMID:25380136
- Hgf: ISO from CTD PMID:10677585
- Hip1: ISO from CTD PMID:25380136
- Hjv: ISO from CTD PMID:25380136
- Hmgcr: ISO from CTD PMID:25380136
- Hmox1: ISO from CTD PMID:16025519; ISO PMID:19554654
- Hopx: ISO from CTD PMID:25380136
- Hoxa3: ISO from CTD PMID:25380136
- Hp: ISO PMID:16968543; ISO PMID:21806828
- Hpcal1: ISO from CTD PMID:25380136
- Hpgds: ISO from CTD PMID:25380136
- Hpse: ISO from CTD PMID:15095483
- Hsd17b2: ISO from CTD PMID:17072980
- Hsd17b6: ISO from CTD PMID:17072980
- Htr2b: ISO PMID:16936262
- Hykk: ISO from CTD PMID:25380136
- Icam2: ISO from CTD PMID:25380136
- Id2: ISO from CTD PMID:17127702
- Id4: ISO from CTD PMID:25380136
- Ido1: IMP PMID:28465467 | severity, IEP PMID:28465467
- Idua: ISO PMID:6875476
- Ifi204: EXP from CTD PMID:25380136
- Ifi27l2b: EXP from CTD PMID:25380136
- Ifi35: ISO from CTD PMID:25380136
- Ifitm1: ISO from CTD PMID:25380136
- Ifna1 (interferon alpha 1): ISO from CTD PMID:12898905
- Ifna2: ISO from CTD PMID:12649538
- Ifng: IEP PMID:28465467; ISO from CTD PMID:12389079
- Ifngr1 (interferon gamma receptor 1): ISO from CTD PMID:25380136
- Ifrd1: ISO from CTD PMID:25380136
- Igf1: ISO PMID:12800242; ISO from CTD PMID:15591519; ISO PMID:16434425 | treatment, ISO PMID:20198635
- Igf1r: ISO PMID:12800242
- Igf2bp3: ISO from CTD PMID:25380136
- Igf2r: ISO from CTD PMID:25380136
- Igfals: ISO from CTD PMID:25380136
- Igfbp1 (insulin-like growth factor binding protein 1): ISO from CTD PMID:17072980
- Igfbp2: ISO from CTD PMID:17072980
- Igfbp3: ISO from CTD PMID:25380136
- Igfbp7: ISO from CTD PMID:25380136 | treatment, ISO PMID:25691930
- Igsf6 (immunoglobulin superfamily, member 6): ISO from CTD PMID:25380136
- Ikbkg: ISO from CTD PMID:30737368
- Il10: ISO from CTD PMID:12632514 | treatment, ISO PMID:23980370; ISO PMID:24993843
- Il17a: IEP PMID:28465467 | treatment, ISO PMID:30346985
- Il17f: treatment, ISO PMID:30346985
- Il17ra (interleukin 17 receptor A): treatment, ISO PMID:30346985
- Il17rc: treatment, ISO PMID:30346985
- Il18: ISO from CTD PMID:25380136
- Il18bp: ISO from CTD PMID:25380136
- Il1b: ISO from CTD PMID:16085334 | treatment, ISO PMID:24383550
- Il2: treatment, ISO PMID:30346985
- Il2rb (interleukin 2 receptor, beta chain): ISO from CTD PMID:25380136
- Il2rg: ISO from CTD PMID:25380136
- Il33: ISO from CTD PMID:25380136
- Il4: IEP PMID:28465467
- Il6 (interleukin 6): IEP PMID:28465467 | treatment, ISO PMID:24383550; ISO PMID:30346985
- Il7r: ISO from CTD PMID:25380136
- Ilk: ISO from CTD PMID:16941698
- Inhbc: ISO from CTD PMID:25380136
- Inhbe: ISO from CTD PMID:17072980
- Inmt: ISO from CTD PMID:25380136
- Inpp5d: ISO from CTD PMID:25380136
- Inppl1: ISO from CTD PMID:25380136
- Ins2: ISO from CTD PMID:26806094
- Insig2: ISO from CTD PMID:25380136
- Iqgap1 (IQ motif containing GTPase activating protein 1): ISO from CTD PMID:25380136
- Irf8: ISO from CTD PMID:25380136
- Isg20: ISO from CTD PMID:25380136
- Isyna1: ISO from CTD PMID:25380136
- Itga2b: ISO from CTD PMID:25380136
- Itgal: ISO from CTD PMID:25380136
- Itgb1: ISO from CTD PMID:25380136
